GO term: hydrolase activity, acting on acid anhydrides, in phosphorus-containing anhydrides
Species: Candidozyma auris
Database: Gene Ontology annotations
Description: Catalysis of the hydrolysis of any acid anhydride which contains phosphorus.
Identifier: GO:0016818
Parent terms: is a hydrolase activity, acting on acid anhydrides
Child terms with annotated genes: pyrophosphatase activity (289); RNA NAD+-cap (NAD+-forming) hydrolase activity (1)
Aspect: molecular function
Evidence codes: IEA electronic annotation

Genes annotated directly: enables, IEA (9):
B9J08_001343 B9J08_002197 CJI97_000051 CJI97_000114 CJI97_001261 CJI97_001585 CJI97_002474 CJI97_003167 CJI97_003867

Further genes annotated to more specific terms (290):
CJI97_001128, CJI97_000103, CJI97_000836, B9J08_003778, B9J08_005430, CJI97_000898, B9J08_002491, STE6, B9J08_004338, CJI97_003905, B9J08_004231, CJI97_005535, B9J08_001136, B9J08_004721, CJI97_004136, B9J08_005341, RAS1, B9J08_003808, B9J08_000912, CJI97_002669, B9J08_001704, CJI97_003505, CJI97_004873, B9J08_003338, CJI97_000087,
CJI97_005702, CJI97_004510, B9J08_002647, CJI97_000097, CJI97_001968, B9J08_003610, CJI97_000964, B9J08_001893, CJI97_003434, CJI97_001504, CJI97_000288, CJI97_005016, CJI97_004494, CJI97_003537, B9J08_001724, B9J08_000719, B9J08_000924, CJI97_004516, B9J08_004524, CJI97_005039, B9J08_002346, CJI97_003520, CJI97_005519, CJI97_002619, CJI97_001995,
CJI97_003295, B9J08_004344, CJI97_001021, B9J08_002607, CJI97_002879, CJI97_004602, B9J08_004294, CJI97_003177, CJI97_000661, CJI97_004210, B9J08_000659, CJI97_004997, CJI97_003850, CJI97_004928, B9J08_000435, B9J08_002855, B9J08_005044, B9J08_004452, B9J08_003774, CJI97_001830, CJI97_001162, B9J08_003361, CJI97_000576, B9J08_002088, CJI97_005114,
CDR1, B9J08_002615, CJI97_003313, B9J08_002146, CJI97_000431, CJI97_001521, CJI97_002279, CJI97_004162, B9J08_002424, CJI97_005501, B9J08_000969, CJI97_003413, CJI97_001348, CJI97_001635, B9J08_000818, B9J08_000018, CJI97_002503, B9J08_003894, CJI97_003846, B9J08_005258, B9J08_003262, CJI97_001749, B9J08_002173, B9J08_002070, CJI97_003244,
CDR4, CJI97_003436, CJI97_002777, CJI97_002385, CJI97_004192, B9J08_004446, CJI97_000300, B9J08_000092, CJI97_002827, CJI97_000039, CJI97_000645, B9J08_005033, CJI97_005547, B9J08_003771, B9J08_000573, CJI97_004129, B9J08_000223, CJI97_004295, CJI97_003738, B9J08_001297, B9J08_002193, CJI97_003961, CJI97_004953, B9J08_005418, B9J08_004726,
CJI97_004948, CJI97_004842, CJI97_005128, B9J08_003828, B9J08_004108, CJI97_002672, CJI97_002211, B9J08_003467, B9J08_002399, CJI97_005513, B9J08_001581, CJI97_004730, CJI97_002377, B9J08_001338, CJI97_000479, B9J08_004913, CJI97_005117, B9J08_005452, CJI97_000706, B9J08_004932, CJI97_003040, B9J08_005190, B9J08_000979, B9J08_005186, CJI97_002911,
B9J08_004850, SNQ2, B9J08_000105, B9J08_005436, CJI97_003202, B9J08_004853, CJI97_002688, CJI97_003890, CJI97_000092, MDR1, CJI97_001933, CJI97_001501, CJI97_003541, B9J08_003323, B9J08_001271, CJI97_002554, PMR1, CJI97_000659, B9J08_004319, B9J08_002232, CJI97_004383, B9J08_001141, CJI97_004037, CJI97_003707, CJI97_001589,
CJI97_004871, B9J08_003327, CJI97_000167, CJI97_005604, B9J08_004430, CJI97_001551, B9J08_004766, B9J08_000287, B9J08_001899, CJI97_003337, B9J08_001774, B9J08_005478, CJI97_003054, CJI97_001320, CJI97_002759, B9J08_003172, B9J08_001842, B9J08_004739, CJI97_004347, B9J08_004579, CJI97_001958, CJI97_004125, CJI97_000190, CJI97_001943, CJI97_003320,
B9J08_002126, CJI97_002600, B9J08_000960, CDR2, CJI97_004171, B9J08_003993, B9J08_005115, CJI97_003683, RAD51, B9J08_000880, B9J08_000646, CJI97_001266, B9J08_002823, B9J08_004504, B9J08_000705, CJI97_005250, B9J08_000657, B9J08_001442, CJI97_002232, B9J08_003896, B9J08_005166, CJI97_004127, CJI97_003880, B9J08_001217, B9J08_002212,
B9J08_002554, CJI97_000116, CJI97_005559, CJI97_002754, CJI97_002869, CJI97_001429, CJI97_001872, B9J08_002675, CJI97_002560, CJI97_001560, CJI97_000480, B9J08_001105, CJI97_002661, CJI97_000476, CJI97_000825, CJI97_003582, B9J08_004992, CJI97_004051, CJI97_005340, B9J08_002299, CJI97_003672, B9J08_004147, CJI97_005274, B9J08_002009, CJI97_000216,
CJI97_003398, CJI97_005561, CJI97_002728, B9J08_000187, CJI97_003856, CJI97_003907, CJI97_002366, B9J08_003832, B9J08_002388, CJI97_005705, CJI97_003402, CJI97_005270, B9J08_000032, CJI97_001389, B9J08_003189, CJI97_001498, B9J08_005042, CJI97_001481, B9J08_003663, B9J08_000670, CJI97_004464, CJI97_000355, B9J08_000175, CJI97_002435, B9J08_001258,
CJI97_000270, B9J08_003834, CJI97_005038, CJI97_004483, B9J08_000264, CJI97_002566, CJI97_004357, CJI97_003742, B9J08_001461, B9J08_001939, B9J08_002618, CJI97_000499, B9J08_004970, CJI97_000442, B9J08_003892
